Organism: Homo sapiens
Source: ChEA3 tissue library, urinary
Content: genes co-expressed with the factor in samples of this tissue

Co-expressed genes (300):
LINC02898, SLFN12L, TTC7B, TNR, AC079753.4, MROH7, ZNF670-ZNF695, CFAP69, GADL1, RGR, CAPS2, POTEC, AL023806.1, WDR87, MYLK3, C4BPB, KCNV1, RP11-536C10.3, SUCLG2P4, EFHC1, AC008072.1, AP002962.1, FGF13, TPH2, OR11A1,
ASB4, RP11-749H20.3, NEGR1, ASTN2, CNGB1, CCDC122, TRAPPC3L, REXO1L1P, CYP46A1, TMC2, MTRFR, ANKRD20A19P, SRD5A1, STK33, AC009299.4, CCDC169, ATXN3, ADGRF2P, ALPK1, KCNJ6, AKR1B15, ZDHHC15, ZC3H11D, DNAH11, RPL3L,
RGSL1, EPPIN, TEX9, TEX35, SHC4, ANKRD36BP2, RP11-402K9.1, FBXO15, CSMD1, LPAL2, DYNAP, ARHGAP15, OPRM1, RP11-574M7.1, PPIAL4G, GALR1, PATE4, IQCF3, ALG11, RP11-47I22.4, VNN3P, CFAP92, LECT2, FAM135B, INO80C,
C4orf17, ABCC12, ZAN, CYB5R4, CSMD3, CCDC125, IGFL4, HTRA4, SPATA31D2P, NAV3, KIAA2012, PRDM7, SHISA9, CMSS1, NDP, FOXD4L5, CCDC30, C12orf60, KLRD1, HTN3, TPRXL, CSTPP1, CYB5R5, AC009091.1, KYNU,
PATE2, ADGRG4, ZNF480, USP17L2, NPAP1P6, INTU, CCDC144A, FOXL2NB, PGBD2, UNC80, ZSCAN30, TCAF2, EFCAB6, MUC12, C12orf76, GOLGA6L6, PCDHA4, LCN15, LRRC74B, SPATA6L, C8orf34, TBC1D29P, MAS1, FAM169BP, FYB2,
ANKLE1, SPTLC3, RP11-455G16.1, PCSK5, NXNL2, AC073333.1, OLA1P3, ZNF471, SPATA31D3, SPATA31D5P, SERTAD4BP, CDC27P3, TFAP2D, MC2R, MOSPD2, SPATA31B1P, SPATA31D1, EPS15P1, ROCK1P1, HTN1, GABRA1, WFDC1, MYORG, FCRL5, PPP5D1P,
DNAH3, ZNF519, LCLAT1, SLC22A25, ZNF200, NOPCHAP1, AGBL1, CTD-2311M21.2, ADAM32, ARHGEF9, TTC34, RP11-738O11.9, TRPM1, HNRNPA1P54, ERVW-1, MOBP, RP5-1000K24.2, DDHD1, WTIP, TOGARAM2, PRDM5, PRNT, DNAH8, MGAT4C, AL136097.1,
SCN2B, CORIN, GBP4, FCRL4, MIPOL1, TECRL, CLN5, KIF6, RP11-362I1.2, STK3, RPAP2, MUC17, OR4K3, NME7, GOLGA6L22, SCART1, REDIC1, GSTO2, ASB3, SPINK9, RPS4XP5, MTND2P33, BTBD19, ALG9, OR51P1P,
ZNF965P, FRK, FAM228B, ADGRF5P1, CDKL3, ZNF585A, SULT1B1, CTCFL, CDC27P1, CR769776.3, UTS2B, EFCAB12, OR10D5P, MTND5P3, CDH8, KIAA1328, KLK2, ATP10B, TESPA1, KCNB1, USP17L11, KRABD5, TMEM212, MTND2P6, SLC4A5,
RP11-460G11.2, ST8SIA1, MTATP6P4, RP5-1063M23.3, MTND5P7, RP1-76C18.1, TRPM8, EFCAB3, ZBP1, LHFPL5, RPH3A, OR9G2P, KCNA2, FMO10P, RP11-484L7.1, SDCCAG8, ABCC9, NWD1, FAM197Y8, RTKN2, RAB6C-AS1, CCDC144NL, CECR7, CRYBB2P1, CTC-281F24.3,
XKR4, C4orf50, SHISAL2A, NFX1, FAM241A, DNAH9, TARM1, RP11-1217F2.18, NTRK3, RP11-287F9.1, LSAMP, CSMD2, DELEC1, RP11-678L1.1, GPR137C, PARP15, MAB21L3, CCDC83, HELB, GRM4, SULT1C5P, AC125634.1, ST18, LDHAL6CP, MTND1P17,
GPR26, RP11-452D2.2, MCF2L2, GRIA1, FER, RP11-169L17.3, GNRHR2, TRABD2A, COL11A2P1, KCNE4, EFCAB5, GOLGA2P11, ARL10, RP11-104H15.12, ZNF37A, SCN10A, KLHL6, TOPAZ1, FCRL3, ZNF585B, CTD-2353N24.1, ATP9B, GOLGA8F, AC015922.5, TMCO5A

Transcription factor: POU2AF1 (POU class 2 homeobox associating factor 1)
